# regulation of cytosolic calcium ion concentration

Organism: Bos taurus
Source: Gene Ontology annotations
Aspect: biological process
Evidence codes: IBA biological aspect of ancestor; IEA electronic annotation; ISA sequence alignment; ISS sequence or structural similarity

Any process involved in the maintenance of an internal steady state of calcium ions within the cytosol of a cell or between the cytosol and its surroundings.

Genes annotated directly (5):
- ITPR1 (inositol 1,4,5-trisphosphate receptor type 1): involved in, ISS
- TRPC1 (transient receptor potential cation channel subfamily C member 1): involved in, IBA; IEA
- HCRTR1 (hypocretin receptor 1): involved in, ISS; IEA
- TMEM178A (transmembrane protein 178A): involved in, IBA; IEA
- FKBP1B (FKBP prolyl isomerase 1B): involved in, ISA PMID:12508222

Genes annotated directly: involved in, IBA (13):
ASPH ATP2B1 ATP2B4 CAV1 CAV2 CAV3 LOC407218 SLC35G1 TRPC2 TRPC3 TRPC4 TRPC6 TRPC7

Genes annotated directly: involved in, IEA (6):
- A0AAA9S9T4
- ATP2B2 (ATPase plasma membrane Ca2+ transporting 2)
- CDH23 (cadherin related 23)
- HCRTR2 (hypocretin receptor 2)
- PLN (phospholamban)
- TUNAR (transmembrane neural differentiation associated intracellular calcium regulator)

Further genes annotated to more specific terms (10):
CACNA1A, CALB1, CALB2, CNR1, KCNH1, OSBPL2, SV2B, SYNPO, TSPOAP1, WNT5A

Identifier: GO:0051480
Synonyms: calcium ion homeostasis in cytosol; cytosolic calcium ion concentration regulation; regulation of calcium ion concentration in cytosol
Parent terms: is a intracellular calcium ion homeostasis
Child terms with annotated genes: regulation of presynaptic cytosolic calcium ion concentration (8); regulation of postsynaptic cytosolic calcium ion concentration (5)
